nephrotic syndrome type 4
Xenopus laevis, Alliance of Genome Resources disease annotations

A familial nephrotic syndrome that has material basis in heterozygous mutation in the WT1 gene on chromosome 11p13.

Identifier: DOID:0080383
Synonyms: NPHS4
Parent terms: is a autosomal dominant disease; is a familial nephrotic syndrome
Evidence codes: IEA electronic annotation

Associated genes (2):
- wt1.L (WT1 transcription factor L homeolog): implicated via orthology, IEA based on WT1 (Hsa)
- wt1.S (WT1 transcription factor S homeolog): implicated via orthology, IEA based on WT1 (Hsa)
